Organism: Drosophila melanogaster
Source: Alliance of Genome Resources disease annotations
Evidence codes: IEA electronic annotation

Associated genes (1):
- Uba1 (Ubiquitin activating enzyme 1): implicated via orthology, IEA based on UBA1 (Hsa)

Disease: X-linked spinal muscular atrophy 2
A spinal muscular atrophy characterized by neonatal onset of severe hypotonia, areflexia, and multiple congenital contractures associated with loss of anterior horn cells and infantile death that has material basis in hemizygous mutation in the UBA1 gene on chromosome Xp11.3.
Identifier: DOID:0111827
Synonyms: Amcx1; Arthrogryposis, X-Linked, Type I; distal AMC, X-linked; Distal Arthrogryposis Multiplex Congenita, X-Linked; infantile-onset X-linked spinal muscular atrophy; Smax2
Parent terms: is a distal arthrogryposis; is a X-linked recessive disease; is a spinal muscular atrophy
